Organism: Homo sapiens
Source: KEA3, STRING library
Content: functional partners from STRING

Associated proteins (1733):
A1BG-AS1, AAK1, AANAT, AASDH, AASS, ABCA1, ABCB11, ABCB6, ABCC8, ABCG1, ABHD5, ABI1, ABL1, ABL2, ABTB1, ACACA, ACACB, ACADM, ACADSB, ACADVL, ACBD3, ACER3, ACLY, ACOT6, ACOT9,
ACOX1, ACOX2, ACSL1, ACSL3, ACSL4, ACSL5, ACSL6, ACSS1, ACSS2, ACSS3, ACTA1, ACTA2, ACTB, ACTC1, ACTG1, ACVR1, ACVR1B, ACVR1C, ACVR2A, ACVR2B, ACVRL1, ADAM17, ADCK2, ADCY6, ADGRE5,
ADGRG7, ADIPOQ, ADIPOR1, ADIPOR2, ADK, ADRA1D, ADSS1, ADSS2, AFF2, AGAP3, AGRP, AHI1, AIF1, AIF1L, AK1, AK2, AK3, AK4, AK7, AK8, AK9, AKAP14, AKT1, AKT1S1, AKT2,
AKT3, ALB, ALDOA, ALK, AMACR, AMBRA1, AMHR2, AMN1, ANK1, ANK2, ANK3, ANKAR, ANKDD1A, ANKDD1B, ANKEF1, ANKFY1, ANKHD1, ANKK1, ANKLE1, ANKMY2, ANKRA2, ANKRD1, ANKRD10, ANKRD16, ANKRD17,
ANKRD18A, ANKRD18B, ANKRD2, ANKRD20A1, ANKRD20A2P, ANKRD20A3P, ANKRD20A4P, ANKRD22, ANKRD23, ANKRD24, ANKRD26, ANKRD27, ANKRD28, ANKRD29, ANKRD30A, ANKRD30B, ANKRD30BL, ANKRD35, ANKRD36, ANKRD36B, ANKRD36C, ANKRD37, ANKRD39, ANKRD42, ANKRD44,
ANKRD46, ANKRD49, ANKRD50, ANKRD52, ANKRD53, ANKRD54, ANKRD55, ANKRD6, ANKRD60, ANKRD61, ANKRD62, ANKRD63, ANKRD65, ANKRD66, ANKRD7, ANKRD9, ANKS1A, ANKS1B, ANKS3, ANKS4B, ANKS6, ANP32D, AP3M2, APOA1, APOB,
APOE, ARAF, ARF1, ARF3, ARF4, ARF5, ARF6, ARFGEF1, ARFGEF2, ARHGAP10, ARHGAP26, ARHGAP27, ARHGAP35, ARHGAP42, ARHGEF12, ARL1, ARL10, ARL11, ARL13B, ARL14, ARL15, ARL16, ARL17A, ARL17B, ARL3,
ARL4A, ARL4C, ARL4D, ARL5A, ARL5B, ARL5C, ARL6, ARL8A, ARL8B, ARL9, ARNT, ARNT2, ARRDC1, ARRDC2, ARRDC3, ARRDC4, ARRDC5, ASB1, ASB10, ASB11, ASB12, ASB13, ASB14, ASB15, ASB16,
ASB18, ASB2, ASB3, ASB4, ASB5, ASB6, ASB7, ASB8, ASB9, ASCL4, ASPM, ASZ1, ATG101, ATG12, ATG13, ATG14, ATG2A, ATG2B, ATG3, ATG4A, ATG4B, ATG4C, ATG4D, ATG5, ATG7,
ATG9A, ATIC, ATM, ATP10A, ATP10B, ATP10D, ATP11A, ATP11B, ATP11C, ATP12A, ATP1A1, ATP1A2, ATP1A3, ATP1A4, ATP2A1, ATP2A2, ATP2A3, ATP2C1, ATP2C2, ATP4A, ATP5F1B, ATP6V1A, ATP6V1C1, ATP6V1C2, ATP8A1,
ATP8A2, ATP8B1, ATP8B2, ATP8B3, ATP8B4, ATR, ATRN, ATRNL1, ATXN1, AURKA, AURKB, AURKC, AXL, BARD1, BBS4, BCAT1, BCAT2, BCL2L1, BCL2L11, BCL3, BECN1, BIRC6, BLK, BMAL1, BMP2K,
BMP7, BMPR1A, BMPR1B, BMPR2, BMX, BNIP3, BOLA2, BOLA2B, BOLL, BPNT2, BRAF, BRSK1, BRSK2, BRWD1, BTK, C8A, CAB39, CAB39L, CABP1, CABP2, CABP4, CABP5, CABP7, CALB1, CALB2,
CALM1, CALM2, CALM3, CALML3, CALML4, CALML5, CALML6, CALN1, CAMK1, CAMK1D, CAMK1G, CAMK2D, CAMK2G, CAMK4, CAMKK1, CAMKK2, CARD6, CASKIN1, CASKIN2, CASP3, CASP7, CAT, CAVIN4, CBL, CCDC144A,
CCDC40, CCKBR, CCL7, CCNA1, CCNA2, CCNB1, CCNB2, CCNB3, CCNC, CCNE1, CCNE2, CCNF, CCNG1, CCNG2, CCNI, CCNI2, CCNJL, CCNO, CCNP, CCNYL1, CCSER1, CD4, CD74, CDC14A, CDC14B,
CDC25A, CDC25B, CDC25C, CDC37, CDC42, CDC42BPA, CDC42BPB, CDC42BPG, CDC42EP3, CDIPT, CDK1, CDK10, CDK12, CDK13, CDK14, CDK15, CDK16, CDK17, CDK18, CDK19, CDK2, CDK3, CDK4, CDK6, CDK7,
CDK8, CDKL1, CDKL2, CDKL4, CDKN1B, CDKN2A, CDKN2B, CDKN2C, CDKN2D, CDKN3, CDRT15P3, CEBPA, CEBPB, CEP83, CEP97, CERS2, CERS4, CERS5, CERS6, CETN1, CETN2, CETN3, CFAP52, CFAP65, CFTR,
CHAT, CHD1, CHEK1, CHEK2, CHP1, CHP2, CHRAC1, CHUK, CIAO3, CIB1, CIB2, CIB3, CIB4, CIDEA, CIRBP, CIT, CLK2, CLTC, CLUH, CLXN, CMYA5, CNBD2, CNTRL, COG2, COMP,
COQ2, COQ7, COX4I1, COX4I2, COX6B1, COX6B2, COXFA4, CPE, CPLANE2, CPT1A, CPT1B, CPT1C, CPT2, CRADD, CRAT, CRBN, CREB1, CREBBP, CRKL, CROT, CRTC1, CRTC2, CRTC3, CRY1, CRY2,
CS, CSK, CSNK1D, CSNK1E, CSNK1G1, CSNK1G2, CSNK1G3, CSNK2A1, CSNK2A2, CSNK2A3, CSNK2B, CSRP3, CTBS, CTTNBP2, CUL3, CUTA, CYCS, CYP4V2, DAPK2, DAPK3, DAZL, DBR1, DCAF10, DCAF11, DCAF4,
DCLRE1C, DDIT3, DDIT4, DDX6, DECR1, DERA, DGAT1, DGAT2, DICER1, DIRAS1, DIRAS2, DIRAS3, DIS3L2, DMAC2, DMPK, DMWD, DNAAF1, DNAAF11, DNAH7, DNAJA1, DNAJA2, DNAJA4, DNAJB1, DNAJC10, DNAJC27,
DNAJC6, DNAL1, DNM1, DOC2B, DONSON, DPH1, DRAM2, DRC10, DRC3, DRC8, DROSHA, DSTYK, DUOX2, DUSP1, DUSP10, DUSP12, DUSP13B, DUSP14, DUSP15, DUSP16, DUSP18, DUSP19, DUSP2, DUSP21, DUSP22,
DUSP23, DUSP26, DUSP28, DUSP29, DUSP3, DUSP4, DUSP5, DUSP6, DUSP7, DUSP8, DUSP9, DYNC1H1, DYNLL1, DYNLL2, DYRK1B, ECHDC2, ECHS1, ECI2, ECPAS, EDF1, EDN1, EDNRA, EEA1, EEF2, EEF2K,
EFCAB11, EFCAB13, EFCAB3, EFCAB6, EFCAB7, EFCAB9, EFL1, EGF, EGFR, EGLN1, EGLN2, EIF2AK1, EIF2AK4, EIF2S1, EIF3I, EIF4B, EIF4E1B, EIF4EBP1, EIF4H, ELAVL1, ELF2, ELOVL5, ELOVL6, EMC1, EP300,
EPAS1, EPHA1, EPHA10, EPHA2, EPHA3, EPHA4, EPHA5, EPHA6, EPHA7, EPHA8, EPHB1, EPHB2, EPHB3, EPHB4, EPHB6, EPM2A, ERAS, ERN1, ERN2, ESPL1, ESPN, ESPNL, ESR1, ESRRA, ETNK1,
ETNK2, ETS1, EXOC5, EXOC6, EXOC6B, EXOC7, FABP1, FANCA, FANCG, FANK1, FARSB, FASN, FASTKD2, FAU, FBP1, FBP2, FBXL12, FBXL13, FBXL14, FBXL15, FBXL16, FBXL17, FBXL19, FBXL22, FBXL3,
FBXL4, FBXL6, FBXL7, FBXL9P, FBXO32, FBXO39, FBXO42, FEM1A, FEM1B, FEM1C, FER, FES, FGR, FKBP5, FLCN, FLT3LG, FMR1, FNIP1, FNIP2, FOXA1, FOXA2, FOXA3, FOXI1, FOXI3, FOXJ1,
FOXJ3, FOXK1, FOXK2, FOXO1, FOXO3, FOXO4, FOXO6, FOXP1, FRK, FXN, FYN, G6PC1, G6PD, GABARAP, GABARAPL1, GABARAPL2, GABPB1, GABPB2, GAK, GALK2, GAPDH, GAPVD1, GAS7, GATA1, GBE1,
GCG, GCHFR, GCK, GEM, GEMIN6, GLI1, GLUD1, GLUD2, GLUL, GNAQ, GNB1, GNB2, GNB3, GNB4, GNB5, GNG10, GNG11, GNG12, GNG13, GNG2, GNG3, GNG4, GNG5, GNG7, GNG8,
GNGT1, GNGT2, GPAM, GPD1, GPD1L, GPD2, GPI, GPN2, GRID2IP, GRIK2, GRTP1, GSK3A, GSK3B, GSR, GUCA1A, GUCA1B, GUCA1C, GUCY1A1, GUCY1A2, GYS1, GYS2, H2BC21, H3-3A, H3-3B, H3-4,
H3-5, H3-7, H3C1, H3C10, H3C11, H3C12, H3C13, H3C14, H3C15, H3C2, H3C3, H3C4, H3C6, H3C7, H3C8, H6PD, HACE1, HADH, HADHA, HADHB, HAND1, HCK, HCRTR1, HCRTR2, HDAC1,
HDAC10, HDAC11, HDAC2, HDAC3, HDAC4, HDAC5, HDAC6, HDAC7, HDAC8, HDAC9, HECW2, HERC3, HIF1A, HIP1, HIP1R, HK1, HK2, HK3, HKDC1, HMGCR, HMGCS2, HNF4A, HNRNPA0, HNRNPA1, HNRNPA1L2,
HNRNPA2B1, HNRNPA3, HNRNPAB, HNRNPC, HNRNPCL1, HNRNPCL2, HNRNPD, HNRNPDL, HOXD13, HPCA, HPCAL1, HPCAL4, HPS3, HRAS, HRH1, HRH2, HRH3, HSD17B4, HSDL1, HSF1, HSF2, HSF4, HSFX1, HSFX2, HSP90AA1,
HSP90AB1, HSPA4, HSPA5, HSPA8, HSPA9, HTT, HUS1, HUS1B, IDH3B, IFNA10, IFNA14, IFNA16, IFNA7, IFNA8, IFNG, IGBP1, IGF1, IGF1R, IKBKB, IKBKE, IL13, IL17A, IL2, IL3, IL4,
IL6, ILK, ILKAP, IMP4, INPP4A, INS, INSIG1, INSR, INSRR, INVS, IP6K1, IP6K2, IP6K3, IPMK, IRAK1, IRAK2, IRAK3, IRAK4, IRS1, IRS2, ISG15, ISYNA1, ITCH, ITK, ITPKB,
ITPKC, JAK1, JAK2, JAK3, JUN, KANK1, KANK2, KANK3, KANK4, KAT2A, KAT2B, KAT6A, KCNIP1, KCNIP2, KCNIP3, KCNIP4, KCNJ11, KDM2A, KDM2B, KDM4A, KDM4B, KDM4C, KDM6A, KDM7A, KIDINS220,
KIF16B, KITLG, KLF2, KLF6, KLHDC1, KLHDC10, KLHDC2, KLHDC9, KRAS, KSR1, KSR2, KYNU, LAMTOR1, LAMTOR2, LAMTOR3, LAMTOR4, LAMTOR5, LCK, LCT, LDLR, LEP, LEPR, LIFR, LIMK1, LIMK2,
LINGO2, LIPE, LMNA, LOC102724560, LONRF2, LPGAT1, LPIN1, LRGUK, LRRC23, LRRC43, LRRC46, LRRC49, LRRC56, LRRC61, LRRC9, LRRCC1, LRRIQ1, LRRIQ3, LRRK1, LRRK2, LSM6, LTK, LYN, MALRD1, MAMDC4,
MAP1LC3A, MAP1LC3B, MAP2K1, MAP2K2, MAP2K3, MAP2K5, MAP2K6, MAP2K7, MAP3K1, MAP3K10, MAP3K11, MAP3K14, MAP3K19, MAP3K2, MAP3K20, MAP3K21, MAP3K3, MAP3K7, MAP3K8, MAP3K9, MAP4K4, MAPK1, MAPK10, MAPK11, MAPK12,
MAPK13, MAPK14, MAPK15, MAPK3, MAPK4, MAPK6, MAPK7, MAPK8, MAPK9, MAPKAPK3, MARK1, MARK2, MARK3, MARK4, MAST1, MAST3, MATK, MB, MCCC2, MCL1, MCM2, MCM9, MCOLN1, MCOLN2, MCOLN3,
MDM4, MED10, MED13, MED13L, MED14, MED6, MEF2A, MEF2C, MELK, MERTK, MET, METTL21A, MGLL, MIB1, MIB2, MICU1, MIF, MINK1, MKNK2, MLKL, MLST8, MLXIPL, MLYCD, MON2, MOS,
MPHOSPH8, MRAS, MRPL42, MRPL44, MRPS24, MSMO1, MST1R, MSTN, MT-CO1, MTNR1A, MTNR1B, MTOR, MTPN, MTTP, MUC1, MUSK, MYC, MYL1, MYL10, MYL11, MYL12A, MYL12B, MYL2, MYL3, MYL4,
MYL5, MYL6, MYL6B, MYL7, MYL9, MYLK4, MYO3A, MYO3B, MYOD1, MYOG, NACA, NACA2, NAMPT, NAP1L1, NAP1L2, NAP1L3, NAP1L4, NAP1L5, NAP1L6P, NCALD, NCAM1, NCOA1, NCS1, NDUFA3, NDUFS2,
NEDD4, NEDD4L, NEDD8-MDP1, NEIL3, NEK2, NEK3, NEK6, NEK7, NF1, NFATC3, NFE2L1, NFKB1, NFKB2, NFKBIA, NFKBIB, NFKBID, NFKBIE, NFKBIZ, NFYC, NKPD1, NME8, NOS2, NOS3, NOTCH1, NOX3,
NOX4, NPAS2, NPC1, NR1D1, NR1H2, NR1H3, NR1H4, NR2C1, NR3C1, NRARP, NRAS, NRIP1, NTRK1, NTRK2, NTRK3, NUAK1, NUAK2, NUDCD1, NUDT10, NUDT11, NUDT12, NUDT4, NUP37, NUP50, OARD1,
OASL, OCM, OCM2, OGDH, OGDHL, OGFOD1, OPHN1, OR2A4, OR2A7, OR51B5, OSBPL9, OSMR, OXSR1, OXT, P4HB, PAAF1, PABPN1, PAFAH1B3, PAK1, PAK2, PAK3, PAK4, PASK, PBK, PCK1,
PCK2, PCSK9, PDCD4, PDE2A, PDIK1L, PDK1, PDK2, PDK3, PDK4, PDP1, PDP2, PDPK1, PDZRN3, PEX1, PFKFB1, PFKFB2, PFKFB3, PFKFB4, PFKL, PFKM, PFKP, PGD, PGLS, PHF2, PHF8,
PHKA1, PHKB, PHKG1, PHKG2, PHLPP1, PHLPP2, PI4KA, PI4KB, PICALM, PIDD1, PIK3C2A, PIK3C2B, PIK3C2G, PIK3C3, PIK3CA, PIK3CB, PIK3CD, PIK3CG, PIK3R1, PIK3R3, PIK3R4, PIK3R5, PIP4K2B, PKDCC, PKIG,
PKLR, PKM, PKMYT1, PKN1, PKN2, PKN3, PLCE1, PLCG2, PLIN2, PLPP1, PLRG1, PNCK, PNPLA2, PNPLA3, PNPLA6, PNPLA7, POLE4, POLH, POLI, POLR1A, POLR3D, POTEF, PP2D1, PPARA, PPARD,
PPARG, PPARGC1A, PPARGC1B, PPAT, PPEF1, PPEF2, PPIP5K1, PPIP5K2, PPM1A, PPM1B, PPM1D, PPM1E, PPM1F, PPM1G, PPM1K, PPM1L, PPM1N, PPP1CA, PPP1CB, PPP1CC, PPP1R11, PPP1R12A, PPP1R12B, PPP1R12C, PPP1R16A,
PPP1R16B, PPP1R27, PPP1R3A, PPP1R7, PPP2CA, PPP2CB, PPP2R1B, PPP2R2A, PPP2R2B, PPP2R2C, PPP2R2D, PPP2R5A, PPP2R5B, PPP2R5C, PPP2R5D, PPP2R5E, PPP3CA, PPP3CB, PPP3CC, PPP3R1, PPP3R2, PPP4C, PPP4R2, PPP5C, PPP5D1P,
PPP6C, PPTC7, PRC1, PRDM16, PRDX1, PRDX2, PRKAA2, PRKAB1, PRKAB2, PRKACA, PRKACB, PRKACG, PRKAG1, PRKAG2, PRKAG3, PRKAR1A, PRKAR1B, PRKAR2A, PRKAR2B, PRKCD, PRKCE, PRKCH, PRKCI, PRKCQ, PRKCZ,
PRKDC, PRKG1, PRKG2, PRKN, PRKX, PROX1, PRSS53, PSCA, PSKH1, PSKH2, PSMD10, PSMD11, PSTPIP1, PSTPIP2, PTEN, PTGER4, PTK6, PTK7, PTPA, PTPDC1, PTPN1, PTPN11, PTPN2, PVALB, RAB11A,
RAB11B, RAB12, RAB14, RAB25, RAB2A, RAB2B, RAB39A, RAB39B, RAB3IL1, RAB3IP, RAB42, RAB4A, RAB4B, RABEPK, RABGEF1, RABL2A, RABL2B, RAC1, RAC2, RAC3, RACK1, RAD1, RAD17, RAD21, RAD21L1,
RAD23A, RAD23B, RAD51, RAD54B, RAD9A, RAD9B, RAF1, RAI14, RALA, RALB, RALY, RALYL, RAP1A, RAP1B, RAP2A, RAP2B, RAP2C, RASD1, RASD2, RASGRF1, RASL10A, RASL10B, RASL11A, RASL11B, RASL12,
RB1CC1, RBM3, RBM34, RC3H1, RC3H2, RCVRN, REM1, REM2, RERG, RERGL, RFXANK, RHBDL3, RHEB, RHEBL1, RHOA, RHOB, RHOBTB1, RHOBTB2, RHOBTB3, RHOC, RHOD, RHOF, RHOG, RHOH, RHOJ,
RHOQ, RHOT1, RHOT2, RHOU, RHOV, RICTOR, RIMBP2, RIMS2, RIPK1, RIPK2, RIPK3, RIPK4, RIT1, RIT2, RNASEL, RND1, RND2, RND3, RNF10, RNF20, RNF40, ROCK1, ROCK2, ROR1, ROR2,
ROS1, RPS6, RPS6KA2, RPS6KB1, RPS6KB2, RPS6KC1, RPTOR, RRAD, RRAGA, RRAGB, RRAGC, RRAGD, RRAS, RRAS2, RRM2, RRM2B, RWDD2A, RXRA, SBDS, SCD, SCGN, SCO2, SDHC, SEC22B, SEC23A,
SEC23B, SEPTIN1, SEPTIN12, SEPTIN2, SEPTIN3, SEPTIN4, SEPTIN5, SEPTIN7, SEPTIN9, SERPINB6, SESN1, SESN2, SESN3, SETD7, SFN, SGK1, SGK2, SGK3, SH2B1, SH2B2, SH3GL3, SH3KBP1, SH3PXD2A, SH3PXD2B, SHANK1,
SHANK2, SHARPIN, SIK1, SIK2, SIK3, SIRT1, SIRT3, SIRT6, SKI, SKP2, SLC16A1, SLC22A1, SLC24A5, SLC25A12, SLC27A1, SLC27A6, SLC2A1, SLC2A10, SLC2A12, SLC2A13, SLC2A4, SLC2A6, SLC2A8, SLC35A2, SLC35A3,
SLC38A9, SLC47A1, SLC47A2, SLC52A3, SLF1, SLIRP, SLK, SLMAP, SMC5, SMC6, SMG1, SMPD4, SMURF1, SMURF2, SNCAIP, SNRK, SNW1, SNX1, SNX14, SNX2, SNX30, SNX4, SNX7, SNX8, SOCS2,
SOD1, SOD2, SOS1, SOS2, SOX13, SOX5, SOX6, SP1, SP5, SPAG5, SPATA21, SPIN1, SPO11, SPON1, SPZ1, SQSTM1, SRC, SREBF1, SREBF2, SRMS, SRPK1, SRPK2, SRPK3, SRSF10, SRSF12,
SSH1, SSH2, SSH3, STARD4, STAT3, STIM2, STK11, STK17A, STK17B, STK24, STK25, STK26, STK3, STK32A, STK32B, STK32C, STK33, STK35, STK38, STK38L, STK39, STK4, STRADA, STRADB, STX8,
STXBP1, STXBP2, STXBP3, STXBP4, STXBP5, STXBP5L, STYX, STYXL1, STYXL2, SULT2B1, SUN2, SUPT5H, SURF6, SYK, TAB1, TAF4, TANC1, TANC2, TARS2, TBC1D1, TBC1D2, TBC1D2B, TBC1D30, TBC1D7, TBK1,
TEC, TECRL, TEN1-CDK3, TENT2, TENT4A, TESC, TESK1, TESK2, TFAM, TGFBR1, TGFBR2, TGM5, THPO, THRB, THY1, TIGAR, TIMELESS, TIMM22, TLN1, TLN2, TMEM185A, TNIK, TNKS, TNKS2, TNNC1,
TNNC2, TNNI3K, TNS1, TNS2, TNS3, TNS4, TOM1L1, TOMM34, TONSL, TP53, TP53RK, TPM4, TPTE, TPTE2, TRA2A, TRA2B, TRAK2, TRAPPC8, TRIM23, TRIM28, TRIM63, TRIP12, TRMU, TRNAU1AP, TRPA1,
TRRAP, TSC1, TSC2, TSPOAP1, TTC28, TTC33, TUBA1A, TXK, TXN, TXNIP, TXNRD1, TYK2, TYR, TYRO3, UACA, UBA6, UBB, UBBP4, UBC, UBD, UBE2J2, UBE2S, UBL4A, UBL4B, UBQLN1,
UBR3, UCP1, UCP2, UCP3, ULK1, ULK2, ULK3, UMPS, UNC5CL, UQCRC2, UQCRFS1, UROD, USH1G, USP10, USP2, USP22, USP27X, USP32, USP6, UVRAG, VAC14, VAV3, VCP, VDAC2, VDAC3,
VEGFA, VSNL1, WARS1, WDR13, WDR20, WDR27, WDR31, WDR38, WDR45, WDR45B, WDR48, WDR49, WDR5, WDR59, WDR5B, WDR88, WDR90, WDTC1, WEE1, WEE2, WIPI1, WIPI2, WRNIP1, WSB1, WSB2,
WWP1, WWP2, XBP1, XIAP, XPO5, XRCC6, XRN1, XTBD1, YAP1, YARS2, YES1, YTHDF1, YTHDF2, YTHDF3, YWHAB, YWHAE, YWHAG, YWHAH, YWHAQ, YWHAZ, YY1, ZAP70, ZBTB20, ZCCHC7, ZCCHC9,
ZCRB1, ZFAND4, ZFYVE19, ZKSCAN5, ZNF148, ZNF217, ZNF627, ZNF875

Kinase: PRKAA1 (protein kinase AMP-activated catalytic subunit alpha 1)
